Curated Gene Ontology annotations of one organism
Evidence codes: ISS sequence or structural similarity

superoxide dismutase activity (molecular function, GO:0004784)
- sodA (Superoxide dismutase [Mn/Fe]): enables, ISS

Organism: Streptococcus acidominimus
